# mono-ADP-D-ribose binding

Organism: Sus scrofa
Source: Gene Ontology annotations
Aspect: molecular function
Evidence codes: IEA electronic annotation

Binding to monomeric ADP-D-ribose, an ADP-aldose having ribose as the aldose fragment.

Genes annotated directly (1):
- TRPM2 (transient receptor potential cation channel subfamily M member 2): enables, IEA

Identifier: GO:0072571
Synonyms: mADPr binding
Parent terms: is a ADP-D-ribose binding
